Organism: Bos taurus
Source: Gene Ontology annotations
Aspect: biological process
Evidence codes: IEA electronic annotation

Genes annotated directly (1):
- C3 (complement C3): involved in, IEA

GO term: positive regulation of apoptotic cell clearance
Any process that activates or increases the frequency, rate or extent of apoptotic cell clearance.
Identifier: GO:2000427
Synonyms: positive regulation of apoptotic cell removal; positive regulation of efferocytosis; positive regulation of programmed cell clearance
Parent terms: is a positive regulation of phagocytosis; is a regulation of apoptotic cell clearance
Regulates: positively regulates apoptotic cell clearance
